microRNA set: GO0030274 lim domain binding
Species: Homo sapiens
Database: miEAA, miRWalk GO mature

microRNAs (15):
- hsa-let-7b-5p
- hsa-miR-1-3p
- hsa-miR-124-3p
- hsa-miR-16-5p
- hsa-miR-186-5p
- hsa-miR-222-3p
- hsa-miR-25-3p
- hsa-miR-26a-5p
- hsa-miR-26b-5p
- hsa-miR-335-5p
- hsa-miR-484
- hsa-miR-760
- hsa-miR-92a-3p
- hsa-miR-92b-3p
- hsa-miR-98-5p
